# flunitrazepam

Organism: Rattus norvegicus
Source: DrugCentral

Targets (16):
- Gabra4 (gamma-aminobutyric acid type A receptor subunit alpha 4): pIC50 8.82; ion channel
- Gabrg2 (gamma-aminobutyric acid type A receptor subunit gamma 2): pIC50 8.82; ion channel
- Gabra5 (gamma-aminobutyric acid type A receptor subunit alpha 5): pIC50 8.82; ion channel
- Gabrg1 (gamma-aminobutyric acid type A receptor subunit gamma 1): pIC50 8.82; ion channel
- Gabrg3 (gamma-aminobutyric acid type A receptor subunit gamma 3): pIC50 8.82; ion channel
- Gabre (gamma-aminobutyric acid type A receptor subunit epsilon): pIC50 8.82; ion channel
- Gabrb2 (gamma-aminobutyric acid type A receptor subunit beta 2): pIC50 8.82; ion channel
- Gabra1 (gamma-aminobutyric acid type A receptor subunit alpha 1): pIC50 8.82; ion channel
- Gabra2 (gamma-aminobutyric acid type A receptor subunit alpha 2): pIC50 8.82; ion channel
- Gabrb1 (gamma-aminobutyric acid type A receptor subunit beta1): pIC50 8.82; ion channel
- Gabrq (gamma-aminobutyric acid type A receptor subunit theta): pIC50 8.82; ion channel
- Gabrp (gamma-aminobutyric acid type A receptor subunit pi): pIC50 8.82; ion channel
- Gabrd (gamma-aminobutyric acid type A receptor subunit delta): pIC50 8.82; ion channel
- Gabra3 (gamma-aminobutyric acid type A receptor subunit alpha 3): pIC50 8.82; ion channel
- Gabrb3 (gamma-aminobutyric acid type A receptor subunit beta 3): pIC50 8.82; ion channel
- Gabra6 (gamma-aminobutyric acid type A receptor subunit alpha6): pIC50 8.82; ion channel
